# regulation of respiratory gaseous exchange by nervous system process

Organism: Macaca mulatta
Source: Gene Ontology annotations
Aspect: biological process
Evidence codes: IBA biological aspect of ancestor; IEA electronic annotation

A process carried out by the nervous system that is required for the proper control of respiratory gaseous exchange. This process occurs in the respiratory center of the brain in vertebrates.

Genes annotated directly (2):
- TSHZ3 (teashirt zinc finger homeobox 3): involved in, IBA
- PHOX2B (paired like homeobox 2B): involved in, IEA

Identifier: GO:0002087
Synonyms: neurological control of breathing; regulation of respiratory gaseous exchange by neurological system process
Parent terms: is a regulation of respiratory system process; is a nervous system process
